Relations of Homo sapiens RAB3GAP2 in curated interaction databases, through Pathway Commons

RAB3GAP2 interacts with ARF6 (IntAct) [PMID 17353931]; ARID2 (BioGRID) [PMID 35831314]; ATP2A1 (BioGRID) [PMID 34079125]; B3GAT1 (BioGRID) [PMID 34079125]; BAP1 (BioGRID) [PMID 35446349]; C19orf33 (BioGRID) [PMID 35831314]; C9orf78 (BioGRID) [PMID 35241646]; CANX (IntAct/BioGRID) [PMID 29568061]; CAPRIN1 (BioGRID) [PMID 35831314]; CCDC6 (BioGRID) [PMID 35384245]; CCNF (BioGRID) [PMID 36114006]; CCT6A (BioGRID) [PMID 35831314]; CFTR (IntAct/BioGRID) [PMID 26618866, 36012204]; CKAP4 (BioGRID) [PMID 34079125]; CLEC4E (BioGRID) [PMID 34709727]; COPA (BioGRID) [PMID 35271311]; COPB2 (BioGRID) [PMID 35271311]; COPE (BioGRID) [PMID 35271311]; CUL3 (BioGRID) [PMID 35563538]; DCTN1 (BioGRID) [PMID 35831314]; DERL1 (BioGRID) [PMID 34079125]; DNAJC1 (BioGRID) [PMID 33957083]; DNAJC25 (BioGRID) [PMID 33957083]; DNAJC5G (BioGRID) [PMID 33957083]; EBAG9 (BioGRID) [PMID 34079125].
RAB3GAP2 interacts with ELOVL5 (BioGRID) [PMID 34079125]; EMD (BioGRID) [PMID 34079125]; EPHA8 (IntAct/BioGRID) [PMID 35384245]; ERGIC2 (BioGRID) [PMID 34079125]; EXOSC6 (BIND/BioGRID/HPRD) [PMID 15231747]; FAM120A (BioGRID) [PMID 35831314]; FEZ1 (HPRD) [PMID 16484223]; FGFR1 (IntAct/BioGRID) [PMID 35384245]; FGFR3 (IntAct/BioGRID) [PMID 35384245]; FIS1 (BioGRID) [PMID 32877691]; FKBP8 (BioGRID) [PMID 32877691]; FLT4 (IntAct/BioGRID) [PMID 35384245]; GABARAP (IntAct) [PMID 20562859]; GABPA (BioGRID) [PMID 22863883]; GATAD2A (BioGRID) [PMID 35831314]; GJD3 (BioGRID) [PMID 34079125]; GNE (BioGRID) [PMID 22863883]; GSTK1 (IntAct) [PMID 17353931]; HDAC1 (BioGRID) [PMID 34709266]; HSD17B11 (BioGRID) [PMID 34079125]; HSD3B7 (BioGRID) [PMID 34079125]; KDM1A (BioGRID) [PMID 34709266]; LMAN1 (BioGRID) [PMID 22337587]; LMBR1L (BioGRID) [PMID 31073040]; LNPK (BioGRID) [PMID 34079125].
RAB3GAP2 interacts with LRRC59 (BioGRID) [PMID 34079125]; LRRK2 (IntAct) [PMID 31046837]; MAP1LC3A (IntAct/BioGRID) [PMID 20562859]; MAP1LC3B (BioGRID) [PMID 31006538]; MARCKS (BioGRID) [PMID 34079125]; MAX (BIND) [PMID 12808131]; MOSPD2 (IntAct) [PMID 29858488]; MSH6 (BioGRID) [PMID 35831314]; MYC (BIND) [PMID 12808131]; NTRK1 (BioGRID) [PMID 25921289]; NUCKS1 (BioGRID) [PMID 35831314]; NUDCD3 (BioGRID) [PMID 22863883]; NUP155 (BioGRID) [PMID 34079125]; NUP43 (BioGRID) [PMID 22939629]; OCIAD1 (BioGRID) [PMID 32877691]; OTULINL (BioGRID) [PMID 31056421]; PARP1 (BioGRID) [PMID 35013556]; PAXIP1 (BioGRID) [PMID 22990118]; PCM1 (BioGRID) [PMID 35384245]; PER1 (BioGRID) [PMID 33961781]; PLEKHA4 (BioGRID) [PMID 31091453]; PPP4R2 (BioGRID) [PMID 35831314]; PPP4R3A (BioGRID) [PMID 35831314]; PRKN (BioGRID) [PMID 35256949]; PRNP (BioGRID) [PMID 36543142].
RAB3GAP2 interacts with PRP4K (BioGRID) [PMID 35831314]; PRPF40A (BioGRID) [PMID 35831314]; PTP4A3 (IntAct/BioGRID) [PMID 17353931]; PTPN1 (BioGRID) [PMID 32877691]; PXMP2 (BioGRID) [PMID 34079125]; RAB3GAP1 (BioGRID/HPRD) [PMID 9733780, 22863883, 24885147, 26344197, 35271311]; RAB5A (BioGRID) [PMID 34079125]; RAB5C (BioGRID) [PMID 34079125]; RAB9A (BioGRID) [PMID 34079125]; RALBP1 (BioGRID) [PMID 35831314]; RBM12 (BioGRID) [PMID 22863883]; RBM25 (BioGRID) [PMID 35831314]; RBM26 (BioGRID) [PMID 22939629]; RCOR1 (BioGRID) [PMID 34709266]; REEP3 (BioGRID) [PMID 33961781]; REEP5 (BioGRID) [PMID 34079125]; RET (IntAct/BioGRID) [PMID 35384245]; RHBDD1 (BioGRID) [PMID 31177093]; RIGI (BioGRID) [PMID 32513696]; RPN1 (BioGRID) [PMID 34079125]; RPN2 (BioGRID) [PMID 34079125]; RRBP1 (IntAct/BioGRID) [PMID 30021884]; SEC61B (BioGRID) [PMID 34079125]; SEC62 (BioGRID) [PMID 34079125]; SEC63 (BioGRID) [PMID 33957083].
RAB3GAP2 interacts with SHC1 (BioGRID) [PMID 19380743]; SIRT2 (IntAct/BioGRID) [PMID 26186194, 28514442, 33961781]; SLC25A46 (BioGRID) [PMID 32877691]; SMARCA4 (BioGRID) [PMID 35831314]; SMARCAD1 (BioGRID) [PMID 22863883]; SMARCC1 (BioGRID) [PMID 35831314]; SMARCC2 (BioGRID) [PMID 35831314]; SNCA (BioGRID) [PMID 36634849]; SNRNP70 (BioGRID) [PMID 35831314]; SSR1 (BioGRID) [PMID 34079125]; ST7 (BioGRID) [PMID 29395067]; STAU1 (BioGRID) [PMID 30948266]; STIM1 (BioGRID) [PMID 34079125]; STX4 (BioGRID) [PMID 34079125]; SYVN1 (BioGRID) [PMID 31056421]; TAF1 (BIND) [PMID 12808131]; TES (BioGRID) [PMID 28378594]; TIPARP (BioGRID) [PMID 35439318]; TMPO (BioGRID) [PMID 34079125]; TMT1A (BioGRID) [PMID 34079125]; TRIM25 (BioGRID) [PMID 29117863]; TRIM28 (BioGRID) [PMID 29955894]; TRIM67 (BioGRID) [PMID 36215168]; TRIP10 (BioGRID) [PMID 35831314]; TSEN34 (BioGRID) [PMID 22863883].
RAB3GAP2 interacts with TULP3 (BioGRID) [PMID 33187986]; UPF2 (BioGRID) [PMID 35831314]; UTP20 (BioGRID) [PMID 22939629]; VAPA (BioGRID) [PMID 24885147, 35271311]; VAPB (IntAct/BioGRID) [PMID 24885147, 26186194, 28514442, 33961781, 35271311]; VCP (BioGRID) [PMID 23383273, 35831314]; YIPF5 (BioGRID) [PMID 35271311]; YWHAH (IntAct/BioGRID) [PMID 36931259]; ZRANB1 (BioGRID) [PMID 35944360].